# alternating hemiplegia of childhood

Organism: Mus musculus
Source: Alliance of Genome Resources disease annotations
Evidence codes: IEA electronic annotation; TAS traceable author statement

A hemiplegia characterized by recurrent episodes of temporary weakness or complete paralysis on one or both sides of the body.

Associated genes (2):
- Atp1a3 (ATPase, Na+/K+ transporting, alpha 3 polypeptide): implicated, TAS (Atp1a3<Myk>) PMID:26463346; TAS (Atp1a3<tm1Ute>) PMID:25523819; TAS (Atp1a3<tm1Mika>) PMID:30071271; 1 more | implicated via orthology, IEA based on ATP1A3 (Hsa)
- Atp1a2 (ATPase, Na+/K+ transporting, alpha 2 polypeptide): implicated via orthology, IEA based on ATP1A2 (Hsa)

Identifier: DOID:0050635
Synonyms: AHC; alternating hemiplegia; alternating hemiplegia syndrome
Parent terms: is a hemiplegia
